# phosphoric diester hydrolase activity

Organism: Candida dubliniensis CD36
Source: Gene Ontology annotations
Aspect: molecular function
Evidence codes: IEA electronic annotation

Catalysis of the hydrolysis of a phosphodiester to give a phosphomonoester and a free hydroxyl group.

Genes annotated directly: enables, IEA (9):
GDE1 CD36_62630 PHO81 PLC2 PDE2 FGR22 PDE1 PLC1 LIG1

Further genes annotated to more specific terms (3):
APN2, CD36_00400, CD36_32230

Identifier: GO:0008081
Parent terms: is a phosphoric ester hydrolase activity
Child terms with annotated genes: cyclic-nucleotide phosphodiesterase activity (3); phosphodiesterase I activity (1); D-type glycerophospholipase activity (1)
